Organism: Homo sapiens
Source: Harmonizome dataset TargetScan Predicted Conserved microRNA Targets
Set type: microRNA
Association: target gene-microRNA associations predicted using conserved miRNA seed sequences
Measurement: association by computational motif search

Genes (119):
- DTX1 (deltex E3 ubiquitin ligase 1)
- BCL2 (BCL2 apoptosis regulator)
- WTAP (WT1 associated protein)
- TNPO1 (transportin 1)
- LRP8 (LDL receptor related protein 8)
- HMGA2 (high mobility group AT-hook 2)
- EIF2B1 (eukaryotic translation initiation factor 2B subunit alpha)
- PRDM6 (PR/SET domain 6)
- CSRNP2 (cysteine and serine rich nuclear protein 2)
- ATP2C1 (ATPase secretory pathway Ca2+ transporting 1)
- SEPTIN3 (septin 3)
- GNAQ (G protein subunit alpha q)
- LDOC1 (LDOC1 regulator of NFKB signaling)
- KDM6B (lysine demethylase 6B)
- BCL11A (BCL11 transcription factor A)
- SNX24 (sorting nexin 24)
- WDR7 (WD repeat domain 7)
- ACRBP (acrosin binding protein)
- EPN2 (epsin 2)
- PRAF2 (PRA1 domain family member 2)
- ADORA2A (adenosine A2a receptor)
- KIAA1671 (KIAA1671)
- VTI1A (vesicle transport through interaction with t-SNAREs 1A)
- SYNGAP1 (synaptic Ras GTPase activating protein 1)
- ASAP2 (ArfGAP with SH3 domain, ankyrin repeat and PH domain 2)
- TRAK1 (trafficking kinesin protein 1)
- ST8SIA2 (ST8 alpha-N-acetyl-neuraminide alpha-2,8-sialyltransferase 2)
- AMMECR1L (AMMECR1 like)
- HES7 (hes family bHLH transcription factor 7)
- LARP1 (La ribonucleoprotein 1, translational regulator)
- CENPBD1P (CENPB DNA-binding domain containing 1, pseudogene)
- CACNG4 (calcium voltage-gated channel auxiliary subunit gamma 4)
- LTBP2 (latent transforming growth factor beta binding protein 2)
- VAT1 (vesicle amine transport 1)
- HMGA1 (high mobility group AT-hook 1)
- USP37 (ubiquitin specific peptidase 37)
- ELN (elastin)
- AP3M2 (adaptor related protein complex 3 subunit mu 2)
- DCDC1 (doublecortin domain containing 1)
- CHRNB2 (cholinergic receptor nicotinic beta 2 subunit)
- EIF4E (eukaryotic translation initiation factor 4E)
- SMURF1 (SMAD specific E3 ubiquitin protein ligase 1)
- FBXO32 (F-box protein 32)
- RBM14 (RNA binding motif protein 14)
- FBXO41 (F-box protein 41)
- RBM14-RBM4 (RBM14-RBM4 readthrough)
- RBM4 (RNA binding motif protein 4)
- PROX1 (prospero homeobox 1)
- TUFT1 (tuftelin 1)
- ASXL2 (ASXL transcriptional regulator 2)
- RERE (arginine-glutamic acid dipeptide repeats)
- UNC5C (unc-5 netrin receptor C)
- RNF169 (ring finger protein 169)
- ELAVL1 (ELAV like RNA binding protein 1)
- SLC8A1 (solute carrier family 8 member A1)
- ARPC4 (actin related protein 2/3 complex subunit 4)
- SLC37A2 (solute carrier family 37 member 2)
- CCDC47 (coiled-coil domain containing 47)
- ELK1 (ETS transcription factor ELK1)
- BAZ2A (bromodomain adjacent to zinc finger domain 2A)
- SMAD2 (SMAD family member 2)
- CACNA1B (calcium voltage-gated channel subunit alpha1 B)
- CBL (Cbl proto-oncogene)
- NPTX1 (neuronal pentraxin 1)
- PPT2 (palmitoyl-protein thioesterase 2)
- TBX5 (T-box transcription factor 5)
- LOC100130357 (uncharacterized LOC100130357)
- KCNK3 (potassium two pore domain channel subfamily K member 3)
- NFKBID (NFKB inhibitor delta)
- CYB5R5 (cytochrome b5 reductase 5 (putative))
- SEMA3F (semaphorin 3F)
- DLGAP4 (DLG associated protein 4)
- PHC2 (polyhomeotic homolog 2)
- SDC3 (syndecan 3)
- TBL1XR1 (TBL1X/Y related 1)
- ARFGEF3 (ARFGEF family member 3)
- MAPT (microtubule associated protein tau)
- MTCH2 (mitochondrial carrier 2)
- ZBTB7B (zinc finger and BTB domain containing 7B)
- CELF2 (CUGBP Elav-like family member 2)
- WIPF2 (WAS/WASL interacting protein family member 2)
- MED13 (mediator complex subunit 13)
- HNRNPC (heterogeneous nuclear ribonucleoprotein C)
- NPAS3 (neuronal PAS domain protein 3)
- TRIM9 (tripartite motif containing 9)
- MEIS1 (Meis homeobox 1)
- CCDC149 (coiled-coil domain containing 149)
- ELAPOR2 (endosome-lysosome associated apoptosis and autophagy regulator family member 2)
- DOCK8-AS1 (DOCK8 antisense RNA 1)
- HIF1AN (hypoxia inducible factor 1 subunit alpha inhibitor)
- PCBP2 (poly(rC) binding protein 2)
- SIDT2 (SID1 transmembrane family member 2)
- DIXDC1 (DIX domain containing 1)
- COXFA4L2 (cytochrome c oxidase hypoxia associated subunit FA4L2)
- FRYL (FRY like transcription coactivator)
- ATXN7L3 (ataxin 7 like 3)
- ZBTB44 (zinc finger and BTB domain containing 44)
- TRPC5 (transient receptor potential cation channel subfamily C member 5)
- FBXW7 (F-box and WD repeat domain containing 7)
- SARM1 (sterile alpha and TIR motif containing 1)
- TPM3 (tropomyosin 3)
- SCAI (suppressor of cancer cell invasion)
- HOXB8 (homeobox B8)
- ZCCHC14 (zinc finger CCHC-type containing 14)
- ZFP91 (ZFP91 zinc finger protein, atypical E3 ubiquitin ligase)
- TENM4 (teneurin transmembrane protein 4)
- UMPS (uridine monophosphate synthetase)
- WASF2 (WASP family member 2)
- ENAH (ENAH actin regulator)
- C14orf119 (chromosome 14 open reading frame 119)
- CALN1 (calneuron 1)
- RIC3 (RIC3 acetylcholine receptor chaperone)
- MEX3A (mex-3 RNA binding family member A)
- ATOH8 (atonal bHLH transcription factor 8)
- TK2 (thymidine kinase 2)
- VASH1 (vasohibin 1)
- DNAAF9 (dynein axonemal assembly factor 9)
- PGR (progesterone receptor)
- ZFTA (zinc finger translocation associated)

Gene set: hsa-miR-3199
Link: http://www.targetscan.org/cgi-bin/targetscan/vert_70/targetscan.cgi?mirg=hsa-miR-3199
